# (RS)-ROSCOVITINE

Organism: Homo sapiens
Source: Harmonizome dataset DGIdb Drug Targets 2026
Set type: drug
Association: protein-drug associations by data aggregation and curation
Measurement: association by data aggregation

Genes (13):
CSNK1G1 SRPK1 CSNK1G2 HIPK4 CSNK1D CLK2 DYRK1A CDK7 CDK9 CLK4 CDK5 CDK1 CDK2

Link: https://dgidb.org/results?searchType=drug&searchTerms=(RS)-ROSCOVITINE
